hydroxyurea
Homo sapiens, DSigDB

Evidence: approved drug, PubChem bioassay activity

Targets (7):
- CA2 (carbonic anhydrase 2)
- CA5A (carbonic anhydrase 5A): Ki 31.0 uM
- CA9 (carbonic anhydrase 9): Ki 23.0 uM
- GLS (glutaminase): Potency 8.9125 uM
- RRM1 (ribonucleotide reductase catalytic subunit M1)
- RRM2 (ribonucleotide reductase regulatory subunit M2)
- RRM2B (ribonucleotide reductase regulatory TP53 inducible subunit M2B)
